Organism: Homo sapiens
Source: miEAA, GO Annotations indirect mature

microRNAs (104):
hsa-miR-1-3p, hsa-miR-107, hsa-miR-10a-5p, hsa-miR-1229-3p, hsa-miR-1237-3p, hsa-miR-1243, hsa-miR-1248, hsa-miR-1250-3p, hsa-miR-125b-5p, hsa-miR-1277-5p, hsa-miR-1285-5p, hsa-miR-130a-3p, hsa-miR-130a-5p, hsa-miR-130b-3p, hsa-miR-130b-5p, hsa-miR-132-3p, hsa-miR-1324, hsa-miR-138-1-3p, hsa-miR-139-3p, hsa-miR-140-3p, hsa-miR-148b-3p, hsa-miR-153-5p, hsa-miR-155-5p, hsa-miR-16-5p, hsa-miR-186-5p,
hsa-miR-190a-3p, hsa-miR-197-3p, hsa-miR-19b-1-5p, hsa-miR-19b-3p, hsa-miR-200b-3p, hsa-miR-200c-3p, hsa-miR-203b-5p, hsa-miR-212-3p, hsa-miR-216a-5p, hsa-miR-218-5p, hsa-miR-223-5p, hsa-miR-23a-3p, hsa-miR-23b-3p, hsa-miR-23c, hsa-miR-26b-5p, hsa-miR-29b-1-5p, hsa-miR-301a-3p, hsa-miR-301b-3p, hsa-miR-302c-5p, hsa-miR-30a-3p, hsa-miR-30d-3p, hsa-miR-30e-3p, hsa-miR-323a-3p, hsa-miR-335-5p, hsa-miR-34a-5p,
hsa-miR-3654, hsa-miR-3666, hsa-miR-423-3p, hsa-miR-4267, hsa-miR-429, hsa-miR-4295, hsa-miR-431-5p, hsa-miR-454-3p, hsa-miR-4666b, hsa-miR-4709-5p, hsa-miR-4753-3p, hsa-miR-4768-5p, hsa-miR-4797-5p, hsa-miR-5003-3p, hsa-miR-500a-3p, hsa-miR-501-3p, hsa-miR-5011-3p, hsa-miR-5011-5p, hsa-miR-502-3p, hsa-miR-504-5p, hsa-miR-550b-3p, hsa-miR-552-5p, hsa-miR-574-5p, hsa-miR-577, hsa-miR-6083,
hsa-miR-6128, hsa-miR-6501-3p, hsa-miR-6504-3p, hsa-miR-6507-5p, hsa-miR-6511a-3p, hsa-miR-6511b-3p, hsa-miR-6718-5p, hsa-miR-6732-3p, hsa-miR-6758-3p, hsa-miR-676-5p, hsa-miR-6784-3p, hsa-miR-6809-3p, hsa-miR-6817-3p, hsa-miR-6831-3p, hsa-miR-6832-3p, hsa-miR-6833-3p, hsa-miR-6843-3p, hsa-miR-6848-3p, hsa-miR-6862-3p, hsa-miR-6867-5p, hsa-miR-6873-3p, hsa-miR-6882-5p, hsa-miR-7-1-3p, hsa-miR-7-2-3p, hsa-miR-7110-3p,
hsa-miR-7977, hsa-miR-8066, hsa-miR-92a-3p, hsa-miR-942-5p

microRNA set: organ growth (GO:0035265)
